Gene set: hsa-miR-135b-5p
Species: Homo sapiens
Database: Harmonizome dataset MiRTarBase microRNA Targets
Link: http://mirtarbase.mbc.nctu.edu.tw/php/detail.php?mirtid=MIRT003594
Set type: microRNA
Association: target gene-microRNA associations from low-throughput or high-throughput microRNA targeting studies
Measurement: association by data aggregation

Genes (7):
- BGLAP (bone gamma-carboxyglutamate protein)
- CASR (calcium sensing receptor)
- IBSP (integrin binding sialoprotein)
- KLF4 (KLF transcription factor 4)
- MAFB (MAF bZIP transcription factor B)
- RUNX2 (RUNX family transcription factor 2)
- SP7 (Sp7 transcription factor)
